increased methylmalonic acid level
Mus musculus, Mouse Genome Informatics, Mammalian Phenotype annotations of single-gene genotypes

increase in the amount of methylmalonic acid, a dicarboxylic acid that is malonic acid in which one of the methylene hydrogens is substituted by a methyl group

Identifier: MP:0030628
Parent terms: is a abnormal methylmalonic acid level
Child terms with annotated genes: increased circulating methylmalonic acid level (3)

Genes whose perturbation gives this phenotype (1):
- Cd320 (CD320 antigen): Cd320<Gt(CC0426)Wtsi>/Cd320<Gt(CC0426)Wtsi> PMID:23430977

Further genes annotated to more specific terms (2):
- Hcfc1 (host cell factor C1)
- Mmut (methylmalonyl-Coenzyme A mutase)
